# FOXB1 (forkhead box B1)

Organism: Homo sapiens
Source: ChEA3 tissue library, lung
Content: genes co-expressed with the factor in samples of this tissue

Co-expressed genes (300):
CTD-2062F14.2 CELF5 NOVA1 ADAMTS18 GCM1 TBR1 ADRB1 OPRK1 FAM110D ABC7-42418200C9.1 AC004386.4 RPS2P45 ALG14 AC083899.1 ARK2C SLC25A48 POM121L9P SYCP3 CRB1 MSX1 SLITRK2 RP1-296G17.3 RP5-928E24.4 RIPPLY3 OR8B5P
IFNL3P1 AICDA BCL10 TMPRSS11B GRIA4 RP11-350G24.2 STAR ZNF66 RASA4B AC008686.1 HS3ST3B1 IBA57 ATP8A2 ZNF284 KB-1980E6.2 ADPRHL1 RP11-329N22.2 PPIAL4G ZNF688 GAN MIR9-1HG FKBP9P1 RND2 SYT12 IL1RAPL1
FIS1 CDKL1 RPS3AP46 AFMID CPEB1 DSTNP1 TCEANC CCNDBP1 SENP2 KLF15 MICA DNAJB5P1 RP11-628J14.1 RP11-638L3.4 FAM76A EMX2 ZNF285 MAPKBP1 NIFKP4 MOBP BAG4 ERLIN2 SFI1 NTNG2 FOXI2
SLC4A1 HINT3 GPR35 GPLD1 LILRA5 GDF7 UBE3D RBBP8P1 ANKRD34A ZNF492 RPS6P21 RP11-503N18.5 DAW1 FANCD2 AC074141.3 DCAKD AC002429.5 SIX3 TMEM41A ZNF286B PCBD2 CSF2RA ZNF414 SCLY AMER3
CCL16 PPIL6 PAK5 ASGR1 AC092638.2 AQR FUT2 RP11-350E12.5 TEDDM1 USP27X SLC26A4 CCNC CDH4 RPLP0P2 CELF4 PSD4 LMOD2 LYPD4 ETV3 MTHFD2P1 STRN3 SRGAP2B TLCD2 EBF1 BLTP3A
MDGA2 TRMT9B BROX OR7E148P LGI1 AC004019.10 SLC30A7 SERAC1 ZNF578 SPMIP5 CICP27 UCN3 AFF2 SLC5A5 PEAK3 CRIPT DPP6 SIAE ARIH1 CFAP251 PCDHGB6 SGPL1 SCUBE1 MAS1 ICA1L
ZNF3 KCNMB4 MAFA ANKS4B USF1 RP11-333E13.4 ANKRD62 KIF3B ZNF705D GPATCH2 HNF1B RHD GAD2 SKIDA1 TTI2 CCDC170 MON1B BPNT1 KLLN LMX1A RP11-123C21.2 EXOSC6 PCDHB1 PPARA RNF150
OSTM1 TCEANC2 RP11-252A24.2 MYH7B RPL6P21 AC140725.8 NOS1AP FOXP2 EFR3B ADCYAP1R1 XYLT2 HAUS2 CTC-479C5.12 TMEM107 SCRG1 CNR2 RP5-964H19.2 FGF18 HMGN1P14 NOVA2 DMRTB1 TEX2 RP1-34L19.1 AC091493.1 TSPAN10
FMR1 SUZ12P1 BOD1L2 PXYLP1 DLX6 MAPK9 GOLGA2P6 EPO NPFFR1 ELAVL3 AC115115.4 DUTP4 ST8SIA1 SULT1A1 IRGC C5orf63 CST8 RP11-51E20.1 IGKV3OR22-2 CBX1P5 SLC25A5P9 MSI1 AC110754.3 KLF8P1 OR4K5
MEP1AP4 DPF3 RP11-558F24.2 H2BC26 KXD1 FBXO48 NKAP KRTAP4-16 C6orf132 KYNUP3 RP11-959F10.5 TECTB YEATS2 ZFR2 AC013470.8 GXYLT2 ACTG1P16 AC006987.6 UBTFL11 RP1-131F15.2 SLC29A4P1 ZNF333 RP11-527L4.9 RPL29P2 KDM3B
SERPINE3 NDUFB1 MTND5P28 AF165138.7 HNF4A RP11-722G7.1 LCE1B PTGIR SLC15A1 MEIOC HTATSF1P1 ZSWIM1 PROSER3 LRRC37A PMEL AKIP1 PTCH2 GNPTAB CDH13 FGF8 PGBD4 HS3ST4 S1PR3 NT5DC3 RPL23AP22
FAM197Y9 GTF2IRD2 CENPUP2 ZNF268 SLC48A1 POU5F1P5 FKRP LMO3 FBXL17 SALL4 CNGB1 ATP7A LRP12 SATB2 ZNF652 PAX5 RP5-994D16.11 AC098614.2 JAKMIP2 CTC1 PDLIM2 GSTO2 RTCA ZC3H4 MS4A10
